Organism: Danio rerio
Source: FishEnrichr library GO Biological Process 2018
Set type: genes annotated to a Gene Ontology biological process

Genes (16):
babam1, rnf8, rps3, eya3, rnf168, uimc1, nsmce1, eya2, eya1, babam2, eya4, fmr1, nsmce4a, fbh1, ube2nb, abraxas1

Gene set: positive regulation of response to DNA damage stimulus (GO:2001022)
